HOXA6 (homeobox A6)
Homo sapiens, ChEA3 tissue library, lung

Content: genes co-expressed with the factor in samples of this tissue

Co-expressed genes (300):
RP11-65B7.2, RP11-340E6.1, PFN1P3, PFN1P8, RP11-343C2.7, HOXA7, XXBAC-BPG181B23.6, ST3GAL1P1, RP11-505K9.4, ENPP7P1, RP11-586K12.13, RP11-508N22.9, BCRP1, RP11-690I21.3, DEFB109B, AC131097.4, FXYD6-FXYD2, OR6U2P, CYP4A26P, RP11-84A14.6, RP13-210D15.4, RP11-741G21.1, CLDN34, GPR79P, TRIM26BP,
AC073464.7, RP11-402G3.5, RP11-481L19.3, XX-FW81066F1.2, AC055876.1, MRPL35P3, CTC-312O10.2, RP11-672F9.1, RP11-403I13.4, BMS1P7, RP11-131M6.1, LGALS9DP, RP11-481L19.2, OR5BK1P, RP13-228J13.10, CCL27, CTD-2285G11.1, FAM25BP, GRIFIN, AL450992.6, GS1-124K5.8, RP11-727A23.8, HCG22, AC007272.3, NIPA2P1,
PTP4A1P6, OR5E1P, MED28P8, OR5BA1P, OR10AB1P, OR8T1P, FAM74A3, GOLGA8M, IFITM4P, OR52H2P, RP11-848G14.2, COX7BP2, GPAA1P1, REG3G, RP1-172H20.4, OR5BT1P, BMS1P21, RP11-613H2.1, AC005779.2, RP5-937E21.8, RP11-403I13.9, FAM25A, OR2A42, KRT18P60, NUP210P3,
SPINK7, OR7E101P, RP11-644F5.15, RP3-511B24.5, RP11-15B24.3, RP11-1281K21.2, PFN1P4, AC010642.2, ENPP7P5, RP11-303G3.6, AC009120.3, RPL23AP34, RP13-210D15.9, FAM238A, PLGLA, MYH7, CCDC196, AC004381.8, ENPP7P7, RP11-346J10.2, OR52V1P, BP-2171C21.2, AC018804.6, OR6E1P, TRGV1,
AC090774.2, AC213203.1, CTC-250P20.2, CSPG4P5, PDZK1P1, RP11-477J21.2, OR2A1, ACSM5P1, TDH, OOSP1, C14orf180, PGBD4P3, ETDB, RP11-382B18.5, RP11-506K19.1, BMS1P3, AC007283.4, LY6L, CDRT15, SIGLEC22P, RP11-166N6.3, AGAP13P, RP11-23J9.7, RP11-551L14.8, RHOXF1P1,
RP13-644M16.4, RP11-100G15.12, PTCHD3P1, RP11-605P22.1, AQP2, YTHDF3, KRT8P47, ANKRD62P1, ZBTB45P1, RP11-182J1.14, RP11-113C12.4, RP11-403P17.5, RP11-368M16.7, AC093063.2, RP11-192N10.2, FAM151A, RP5-1173I20.1, AC114737.3, PPP1R2P4, RP11-752G15.4, RNF186, SPATA20P1, AC073135.8, CICP6, RP11-645C24.4,
AC243587.1, HMGN2P5, RP11-123K3.4, UGT2B10, TUBA3E, RP11-157L3.6, RP11-274B21.13, RP11-402G3.3, RP11-266K4.1, RP11-522B15.6, RP11-1280N14.3, RP11-322N21.2, DPPA2P4, RAB28P5, RP11-231C14.6, PDE4DIPP4, RP11-141C7.2, TSSK2, RP11-343C2.9, RP11-369J21.13, ENPP7P4, IGHE, GPR146, OR56B4, VENTXP6,
RSU1P3, CYP2G1P, PFN1P6, RP11-23J9.6, PCBP2P1, CTD-2649C14.1, LINC02881, RP11-250H24.2, RNASE2, RP11-702H23.2, RP11-106M3.2, TSSK1B, DPYS, ADAM21, KRTAP5-2, DEFB109A, PLGLB2, HMGN2P28, ULK4P2, CSNK2A3, RP11-986G18.3, RP11-686G8.1, RNF2P1, HAND2, CTD-2313N18.7,
RP11-576N17.3, HCG27, GKN3P, RP11-346M5.1, MBL3P, RP4-665N4.4, SMURF2P1, SMIM10L2B, BMS1P4, CH17-478G19.2, RPS21P4, RBBP4P2, WASHC2FP, RPL23AP51, SNX18P26, MRPS6P2, RP11-392E22.5, AP005242.1, AC018735.1, RP11-795F19.5, C5orf67, AC005041.11, UBE2Q2P11, AC027682.1, CYP4F25P,
ACKR5, OR2C3, ZNF705A, RP11-440I14.4, RP11-184J23.2, AC023908.1, RP11-1305N21.3, VPS11, CDRT15P1, SLC16A6P1, CLCP1, ZNF512, AC007389.1, HMGN2P38, AL365273.1, RP11-74M13.5, DEFB109D, FOXS1, LAP3, BTNL10P, PCBP2, RP11-404P21.9, DCP1A, RP11-213G2.1, CSPG4P13,
ULK4P3, DPPA2P3, ACSM5, CR848007.2, IMPA1P1, TUBA3D, IRF5P1, UBE2L2, CH17-385C13.2, OR56A7P, TMED6, RP11-322E11.6, RP11-50E11.2, RP11-342A23.1, RP4-614O4.11, CTD-2547E10.6, HMGN2P35, ULK4P1, PGAM2, HSD3BP5, AC144568.4, KIAA0040, RP11-407P15.1, GCSHP3, RP11-474N8.9,
SLC25A24P1, RPS9P1, OR4B2P, AC005822.1, TNNI3K, RP11-192I24.1, UGT2B17, KNG1, OR2A4, NUTF2P3, ENPP7P14, FAM91A3P, SAPCD1, RNASE3, ALX3, CADM3, PPIEL, LINC00674, CLEC19A, RIOX1, TMED11P, ACMSD, INS-IGF2, GLUD1P6, HMGB3P20
